# Tbl1xr1

Organism: Mus musculus
Source: miEAA, miRTarBase mature

microRNAs (29):
mmu-miR-10a-5p, mmu-miR-10b-5p, mmu-miR-1195, mmu-miR-1199-5p, mmu-miR-151-5p, mmu-miR-181a-5p, mmu-miR-186-5p, mmu-miR-290a-5p, mmu-miR-292a-5p, mmu-miR-298-5p, mmu-miR-3080-3p, mmu-miR-3082-5p, mmu-miR-3089-5p, mmu-miR-329-3p, mmu-miR-339-5p, mmu-miR-3473c, mmu-miR-362-3p, mmu-miR-377-3p, mmu-miR-466f-3p, mmu-miR-466i-3p, mmu-miR-5135, mmu-miR-541-5p, mmu-miR-546, mmu-miR-695, mmu-miR-706,
mmu-miR-709, mmu-miR-876-5p, mmu-miR-883a-3p, mmu-miR-883b-3p
